# COPII-coated vesicle budding

Organism: Bos taurus
Source: Gene Ontology annotations
Aspect: biological process
Evidence codes: IBA biological aspect of ancestor; IEA electronic annotation

The evagination of an endoplasmic reticulum membrane, resulting in formation of a COPII-coated vesicle.

Genes annotated directly (3):
- SEC13 (SEC13 homolog, nuclear pore and COPII coat complex component): involved in, IBA
- SEC23A (SEC23 homolog A, COPII coat complex component): involved in, IEA
- SEC23B (SEC23 homolog B, COPII coat complex component): involved in, IEA

Further genes annotated to more specific terms (20):
- CIDEB (cell death inducing DFFA like effector b)
- CUL3 (cullin 3)
- KLHL12 (kelch like family member 12)
- LRRK2 (leucine rich repeat kinase 2)
- MAPK15 (mitogen-activated protein kinase 15)
- MIA3 (MIA SH3 domain ER export factor 3)
- PEF1 (penta-EF-hand domain containing 1)
- PREB (prolactin regulatory element binding)
- RAB1A (RAB1A, member RAS oncogene family)
- SAR1A (secretion associated Ras related GTPase 1A)
- SAR1B (secretion associated Ras related GTPase 1B)
- SCAP (SREBF chaperone)
- SEC16A (SEC16 homolog A, endoplasmic reticulum export factor)
- SEC24A (SEC24 homolog A, COPII coat complex component)
- SEC24B (SEC24 homolog B, COPII coat complex component)
- SEC24C (SEC24 homolog C, COPII coat complex component)
- SEC24D (SEC24 homolog D, COPII coat complex component)
- SEC31B (SEC31 homolog B, COPII coat complex component)
- TBC1D20 (TBC1 domain family member 20)
- TFG (trafficking from ER to golgi regulator)

Identifier: GO:0090114
Parent terms: is a vesicle budding from membrane; part of endoplasmic reticulum to Golgi vesicle-mediated transport
Child terms with annotated genes: COPII vesicle coat assembly (11); COPII-coated vesicle cargo loading (14)
